ULK-101
Homo sapiens, Probes & Drugs

Targets (4):
- STK17A (serine/threonine kinase 17a): biochemical pActivity 7.85
- MKNK2 (MAPK interacting serine/threonine kinase 2): biochemical pActivity 7.66
- ULK2 (unc-51 like autophagy activating kinase 2): inhibitor; biochemical pActivity 7.52
- ULK1 (unc-51 like autophagy activating kinase 1): inhibitor; biochemical pActivity 8.08; cellular pActivity 7.0
